Gene set: SYK
Species: Homo sapiens
Database: Enrichr library KEA 2015
Set type: substrates of a kinase
Resource: http://amp.pharm.mssm.edu/Enrichr

Genes (39):
BTK, PLCG2, NRIP1, IL15RA, STAT5A, PRKCB, PIP5K1B, PRKCA, TYROBP, SLC4A1, DBNL, BLNK, LAT2, SNCA, TUBA1A, CBL, EMB, ITGB3, FCGR2C, GCSAM, MAP4K1, PLCG1, IKZF1, LCK, DUSP3,
LCP2, PTK2B, LAT, MAPT, SWAP70, HCLS1, TUBA4A, PRKACA, SYK, SHC1, RHBG, CD79A, FCGR2A, SH3BP2
